endosome to lysosome transport via multivesicular body sorting pathway
Bos taurus, Gene Ontology annotations

The directed movement of substances from endosomes to lysosomes by a pathway in which molecules are sorted into multivesicular bodies, which then fuse with the lysosome.

Identifier: GO:0032510
Synonyms: endosome to lysosome transport via MVB sorting pathway
Parent terms: is a endosome to lysosome transport; is a endosome transport via multivesicular body sorting pathway
Child terms with annotated genes: multivesicular body-lysosome fusion (2)
Aspect: biological process
Evidence codes: IBA biological aspect of ancestor; IEA electronic annotation; ISS sequence or structural similarity

Genes annotated directly (5):
- MVB12A (multivesicular body subunit 12A): involved in, IBA
- VPS4B (vacuolar protein sorting 4 homolog B): involved in, IEA
- UBXN6 (UBX domain protein 6): involved in, ISS
- VCP (valosin containing protein): involved in, IEA; ISS
- LYST (lysosomal trafficking regulator): involved in, IEA; ISS

Further genes annotated to more specific terms (2):
CHMP3 RUFY4
